Gene list: ADAMTS20
Species: Homo sapiens
Database: Harmonizome dataset Pathway Commons Protein-Protein Interactions
Description: ADAM metallopeptidase with thrombospondin type 1 motif, 20. The protein encoded by this gene is a member of the ADAMTS family of zinc-dependent proteases. The encoded protein has a signal peptide that is cleaved to release the mature peptide, which is secreted and found in the extracellular matrix. This protein may be involved in tissue remodeling. [provided by RefSeq, Sep 2011] (NCBI Entrez Gene Database, 80070)
Link: http://www.ncbi.nlm.nih.gov/gene/80070
Set type: interacting protein
Association: protein-protein associations from low-throughput or high-throughput protein-protein interaction data
Measurement: association by data aggregation

Genes (312):
MAGEB10, DENND6B, MRTFA, YAF2, KIF20B, MCM4, MYC, JUN, CLEC11A, IGF2BP2, OTUD4, LGALS7B, RBFA, PLOD2, BICRA, RBFOX2, WIPF1, MCTP2, GSK3B, ABCA9, USP36, OBSCN, HSD17B4, KIAA0319, DPM1,
TRRAP, KLF10, RRM1, FERMT3, SMYD4, IL1B, GABRR1, CNOT4, WDFY3, RPS27L, CNOT11, UBA1, DACT1, TMEM131L, OPHN1, PCBP2, PSMA3, CEP170, RPL26L1, BAHCC1, CPSF2, SGO2, PDLIM4, PRG4, ATM,
GPR158, NOMO2, TDG, ZNF586, NFIL3, TUBB3, NCOR2, FLNA, HSPB1, CSF1, MAP1A, DYNLRB1, ARFGAP1, RPS21, ZNF354B, PML, ZBTB40, SH3RF1, CDV3, FAM117B, TXN, MRPL14, PPIP5K2, CALCOCO2, TNPO1,
NPR1, DIRAS2, TPH1, SNX19, SDF4, DNAH8, MAP3K5, RPP30, RUNX1, NPTX2, ZC3H18, CDK5RAP2, ABRA, RUNX2, HIRA, TENM2, PDS5B, SIPA1L3, MIDEAS, RALGAPA1, ZC3H7B, CACNA1G, DYNC1LI1, PRR11, CLSTN1,
CROCC, DNAJB12, GEMIN5, MIB1, ZZEF1, MAP3K7, MTRF1, TPP1, H2AZ1, BPTF, DIP2B, MUC3A, CDC26, PFDN2, NRDC, ANLN, CTBP1, RAB11FIP5, ADNP, BRWD1, AJAP1, MAX, DDX24, HCFC2, SMTN,
SMARCA5, XYLT1, TNFRSF18, ZNF740, MED12L, ZBTB18, MRGBP, RIMS2, MYO1D, PSMC1, FOSL2, LBX2, PADI2, FZR1, SACS, NUP98, SLC25A10, KCNG3, FRMPD4, FOXC2, RPRD2, CFL1, SUCLG1, MAP3K1, FZD10,
LGALS1, PHF20, ETV6, POLR3A, TNS2, H3-3A, DUSP15, UBTF, PLA2G4A, DENND3, CFAP91, KIF12, DHX58, CBFB, SHE, ARID5B, SMC6, RBM10, ATP6V1D, AHNAK2, EXOSC1, ETV3, SNRPD2, TNR, CCM2L,
FRMD6, ITGAL, KALRN, CTR9, SQOR, FANCM, H2AC4, AIFM2, INSM1, ATP5PO, DDX51, RPS16, UBA52, SBNO2, FAF2, TRABD2A, PHF6, KARS1, BRD10, CENPV, POFUT2, RRP1B, EHHADH, ZFHX3, ERP44,
MATN4, CDC42EP1, DDX47, SPATA31H1, TAF2, HK1, GFPT1, PRRC2A, LOX, ARID4B, PREX2, RBM39, LCN12, NCOR1, TRPM1, PITX2, SAMD9L, AGK, FASTKD1, AHNAK, ATP5F1C, SYNE1, ACACA, FN1, PALD1,
POLG, H2BC14, MCF2L2, ABCB1, KANK2, ZNF106, AGPAT1, CALD1, PDHA2, TRAP1, RAG1, SEC11C, KMT2A, PRKAR1B, SHANK2, ARG1, CAVIN3, CYP2U1, MUC5AC, TUBA4A, PGD, TEX2, QPCTL, PPP2R3B, AP4B1,
MFHAS1, MAGI1, MAST4, LIMS1, NAV3, LRP1B, H1-1, B3GLCT, RAD50, NPC1L1, CYBA, SERPINH1, CEP55, IL16, LUZP1, HNRNPC, XKRX, ALPK3, RPS2, ZNF703, GTF3C4, SNRPF, BUB1, ZNF541, ACACB,
SETX, RFX7, PKM, SDHA, CKAP4, ACTC1, EP400, ST6GALNAC6, PSMD2, EPC1, USP10, MAP7D1, NAIP, C4A, ELFN1, IMMT, TUFM, MYO18A, ERBIN, HOXB5, PLEKHH1, PPA2, TMPRSS11A, TUBB6, HADHB,
CSMD2, POP4, UQCRFS1, CNTN5, CHAF1B, PTBP1, TBL2, TRAK1, USP48, ABCA1, HOXA10, SUCLG2
